PFOCR Pathways 2023
Organism: Homo sapiens
Source: Enrichr
Each entry lists genes read from a pathway figure of a published paper.

CTSB, CD4, IFNG, CANX, B2M, TAPBP (PMC3875894 F4)
VDR, CCND1, CDH1, LRP6, LRP5, MMUT, TCF4 (PMC3875938 F1)
ACLY, FAS, GAPDH-PS15, GLS, EGFR, GAPDH, HK2 (PMC3875949 F1)
BCR, CD40, IL10, CD4, FAS, CD80, CD28, FOXP3 (PMC3876023 F1)
IL1A, CXCL8, RELA, IGFBP5, STAT3, NFKB1 (PMC3876432 F3)
SRC, STAT3, GAB2, VEGFC, PIM1, MCL1 (PMC3876433 F1)
ATG3, ATG10, ATG7, MTOR, ATG5, ATG13, ATG12 (PMC3876738 F2)
CYP27A1, GCA, CYP7B1, CYP46A1, CYP7A1, CYP8B1, CYP39A1 (PMC5681992 F1)
CD4, STAT3, CCL20, LRP6, IL6R, CD24 (PMC3877388 F6)
YY1, RHEB, MLST8, TSC2, GRB2, RICTOR, MTOR (PMC3877845 F1)
XCR1, CDH2, XCL1, CDH1, HIF1A (PMC7796296 F9)
ZEB1, ZEB2, CDK6, CDH1, BCL2, SIRT1 (PMC3878201 F4)
TMEFF2, GLDC, DMGDH, SARDH, GNMT (PMC3878307 F1)
IRF1, CLIP1, BAD, IL13, CSF2RA (PMC3878444 F3)
GAL, BIN2, AK1, RGL2, PIN1 (PMC7210752 F1)
SRC, IL10, STIM1, IRF4, PLCG2 (PMC3879372 F10)
PRR5, TSC2, RICTOR, PDK1, DEPTOR, MTOR, ATG13 (PMC3880276 F9)
RHEB, STRADA, PTEN, TSC2, TSC1 (PMC3880546 F1)
RHEB, STRADA, PTEN, TSC2, TSC1 (PMC3880546 F2)
SOX2, IL6, STAT3, CDH1, MIF, TCF7, IL6R (PMC5727168 F7)
SMAD3, SMAD2, SMAD5, CDX2, SMAD1, PGC, NANOG (PMC3689995 F7)
IL6, HMGB1, TNF, CD14, TLR4 (PMC3883963 F3)
CD86, CD4, APC, IFNG, CD80 (PMC3884575 F2)
EGF, RHEB, TSC2, PDK1, NGF (PMC3884931 F1)
IL22, IL21, IL22B, IL21R, IL6R, IL17RC (PMC3886588 F1)
SRC, EGF, STAT3, TTN, PIAS3 (PMC3886801 F1)
IL6, STAT3, OSM, GRB2, TTN, MMP9 (PMC3886801 F2)
BAD, PTEN, BRAF, GRB2, PDK1, MTOR, FOXO3, MDM2 (PMC2696318 F3)
TLR2, CXCR2, CXCL2, CXCL1, CCR5 (PMC3887753 F1)
RHEB, SH3BP4, PTEN, IGF1, TSC2, TSC1 (PMC3887856 F3)
RHEB, TBC1D7, MLST8, TSC2, TSC1, RICTOR, DEPTOR, MTOR (PMC3887879 F1)
ZAP70, STIM1, ORAI1, RAC1, VAV1, CDC42, LAT (PMC3887911 F2)
STIM1, SURF4, CDK1, ORAI1, CRACR2A (PMC3887911 F3)
UVRAG, VAMP8, ATG16L1, ATG10, ATG7, ATG5, ATG12 (PMC3887939 F1)
SMAD5, SMAD4, ID1, SMAD1, TFR2, HFE, SMAD7, BMP6 (PMC3888285 F2)
ZEB1, STAT3, MITF, PTEN, TWIST1 (PMC5552414 F7)
PTEN, TSC2, TSC1, RICTOR, MTOR, SGK1 (PMC3083967 F5)
GPR18, ANXA1, STAT3, FPR2, GPR32 (PMC6701246 F1)
EGF, PAK1, ILK, RSU1, NCK2, CDC42 (PMC3889256 F7)
WNT6, WNT2B, EGF, WNT5A, WNT9B, WNT3 (PMC3889478 F1)
